Organism: Mus musculus
Source: Enrichr library MGI Mammalian Phenotype Level 4 2024
Set type: genes associated with a phenotype
Resource: http://www.informatics.jax.org/

Genes (44):
Hexb Myh4 Arhgap1 Sgcb Zdhhc13 Ret Hat1 Mtm1 Usp14 Scyl1 Rrm2b Psap Casq1 Cfap276 Dock3 Ewsr1 Hspb8 Cox6a1 Tbce Gan Gars1 Cyp11a1 Ccn3 Pla2g6 Slc6a6
Ntf3 Dnm2 Clcc1 Hgs Hnf1a Ighmbp2 Htra2 Cd86 Scn8a Dmd Nemf Ltn1 Lmna Gaa Afg3l2 Mtmr14 Dst Bub1b Trp53

Gene set: Muscular Atrophy MP:0002269
